# iron chaperone activity

Organism: Sus scrofa
Source: Gene Ontology annotations
Aspect: molecular function
Evidence codes: IBA biological aspect of ancestor; IEA electronic annotation

Directly binding to and delivering iron ions to a target protein.

Genes annotated directly (2):
- TF (transferrin): enables, IEA
- FXN (frataxin): enables, IBA; IEA

Identifier: GO:0034986
Synonyms: iron carrier activity
Parent terms: is a metallochaperone activity
